# 3',5'-cyclic-nucleotide phosphodiesterase activity

Organism: Bos taurus
Source: Gene Ontology annotations
Aspect: molecular function
Evidence codes: EXP inferred from experiment; IEA electronic annotation

Catalysis of the reaction: a nucleoside 3',5'-cyclic phosphate + H2O = a nucleoside 5'-phosphate.

Genes annotated directly (3):
- PDE1A (phosphodiesterase 1A): enables, EXP PMID:8537356; IEA
- PDE1B (phosphodiesterase 1B): enables, EXP PMID:1326531; IEA
- PDE2A (phosphodiesterase 2A): enables, EXP PMID:1654333; EXP PMID:6276403; IEA

Genes annotated directly: enables, IEA (20):
PDE10A PDE11A PDE1C PDE3A PDE3B PDE4A PDE4B PDE4C PDE4D PDE5A PDE6A PDE6B PDE6C PDE6G PDE6H PDE7A PDE7B PDE8A PDE8B PDE9A

Further genes annotated to more specific terms (1):
PRUNE1

Identifier: GO:0004114
Synonyms: 3',5' cyclic-nucleotide phosphodiesterase activity
Parent terms: is a cyclic-nucleotide phosphodiesterase activity
Child terms with annotated genes: 3',5'-cyclic-AMP phosphodiesterase activity (21); 3',5'-cGMP-stimulated cyclic-nucleotide phosphodiesterase activity (3); 3',5'-cGMP-inhibited cyclic-nucleotide phosphodiesterase activity (1); 3',5'-cyclic-GMP phosphodiesterase activity (22)
